# Gordon Holmes syndrome

Organism: Rattus norvegicus
Source: Alliance of Genome Resources disease annotations
Evidence codes: IEA electronic annotation

An inherited metabolic disorder characterized by progressive cognitive decline, dementia, hypogonadotropic hypogonadism, and variable movement disorders resulting from disordered ubiquitination that has material basis in homozygous or compound heterozygous mutation in the RNF216 gene on chromosome 7p22.1.

Associated genes (3):
- Pnpla6 (patatin like domain 6, lysophospholipase): implicated via orthology, IEA based on PNPLA6 (Hsa), sws (Dme)
- Pnpla7 (patatin like domain 7, lysophospholipase): implicated via orthology, IEA based on sws (Dme)
- Rnf216 (ring finger protein 216): implicated via orthology, IEA based on RNF216 (Hsa)

Identifier: DOID:0111587
Synonyms: CAHH; cerebellar ataxia and hypogonadotropic hypogonadism; cerebellar ataxia-hypogonadism syndrome; deficiency of luteinizing hormone-releasing hormone with ataxia; GDHS; LHRH deficiency and ataxia
Parent terms: is a autosomal recessive disease; is a cerebellar ataxia; is a hypogonadotropic hypogonadism; is a inherited metabolic disorder
